Organism: Homo sapiens
Source: Harmonizome
Statements describing functions of genes distilled from biomedical publications

xp1122: FAM120C, PHF8, WNK3
rnaset2: GGNBP2, RNASET2, TRAF2
  ribonuclease T2. This ribonuclease gene is a novel member of the Rh/T2/S-glycoprotein class of extracellular ribonucleases. It is a single copy gene that maps to 6q27, a region associated with human malignancies and chromosomal rearrangement. [provided by RefSeq, Jul 2008] (NCBI Entrez Gene Database, 8635)
neuroglobulins: CYGB, NGB
arl3: ARL2, ARL3, PDE6D, RP2, RPGR, UNC119
  ADP-ribosylation factor-like 3. ADP-ribosylation factor-like 3 is a member of the ADP-ribosylation factor family of GTP-binding proteins. ARL3 binds guanine nucleotides but lacks ADP-ribosylation factor activity. [provided by RefSeq, Jul 2008] (NCBI Entrez Gene Database, 403)
ipp: CALCOCO1, FDPS, PGM1, RSU1
  intracisternal A particle-promoted polypeptide. The protein encoded by this gene is a member of the kelch family of proteins, which is characterized by a 50 amino acid repeat which interacts with actin. Transcript variants have been described but their full-length nature has not been determined. [provided by RefSeq, Jul 2008] (NCBI Entrez Gene Database, 3652)
hapln1: CSGALNACT1, HAPLN1
  hyaluronan and proteoglycan link protein 1.  (NCBI Entrez Gene Database, 1404)
rfk: FLAD1, RFK, TNFRSF10A, TNFRSF10B
  riboflavin kinase. Riboflavin kinase (RFK; EC 2.7.1.26) is an essential enzyme that catalyzes the phosphorylation of riboflavin (vitamin B2) to form flavin mononucleotide (FMN), an obligatory step in vitamin B2 utilization and flavin cofactor synthesis (Karthikeyan et al., 2003 [PubMed 12623014]).[supplied by OMIM, Nov 2009] (NCBI Entrez Gene Database, 55312)
xmr: NEWENTRY, SLC9A6, SYCP3
fluorouracilevoked: CASP6, TP53
ppp3r2: PPP3CA, PPP3R1, PPP3R2
  protein phosphatase 3, regulatory subunit B, beta.  (NCBI Entrez Gene Database, 5535)
bcl2l13: BCL2L13, BIRC7, CASP8AP2, MICAL3
  BCL2-like 13 (apoptosis facilitator). This gene encodes a mitochondrially-localized protein with conserved B-cell lymphoma 2 homology motifs. Overexpression of the encoded protein results in apoptosis. Alternatively spliced transcript variants have been observed for this gene. [provided by RefSeq, Jul 2012] (NCBI Entrez Gene Database, 23786)
proacrosin: ACR, ZP3, ZP4
megakaaryocyte: SLPI, TUBB1
xpd23: ERCC2, OGG1
xiapinteracting: STRADB, XIAP
hnrnph15q35: DDX3X, HNRNPH1, MLLT10
tfr1hfe: HFE, TFR2, TFRC
mcf12a: CSN2, CXCL12, ELF3, HLA-G, NFKB1, TAC1
oprk1: NTRK2, OPRD1, OPRK1, PDYN
  opioid receptor, kappa 1.  (NCBI Entrez Gene Database, 4986)
znf76: TBP, ZNF76
  zinc finger protein 76.  (NCBI Entrez Gene Database, 7629)
xaf1rbd: XAF1, XIAP
zkscan4: NR3C1, ZKSCAN4
  zinc finger with KRAB and SCAN domains 4.  (NCBI Entrez Gene Database, 387032)
slc25a37: SF3B1, SLC25A37
  solute carrier family 25 (mitochondrial iron transporter), member 37. SLC25A37 is a solute carrier localized in the mitochondrial inner membrane. It functions as an essential iron importer for the synthesis of mitochondrial heme and iron-sulfur clusters (summary by Chen et al., 2009 [PubMed 19805291]).[supplied by OMIM, Jan 2011] (NCBI Entrez Gene Database, 51312)
ttc3: AKT1, AKT2, TTC3
  tetratricopeptide repeat domain 3.  (NCBI Entrez Gene Database, 7267)
lin28a: CCND1, CDC25A, CDK2, LIN28A, LIN28B, MIR370
  lin-28 homolog A (C. elegans).  (NCBI Entrez Gene Database, 79727)
caki1: ITGB2, MST1R, SLC22A3, SLC22A5, VTCN1
xpdlys751gln: APEX1, ERCC2, OGG1, XRCC1
pphe374leu: MC1R, SLC45A2
pil21: IL15, IL21
dada: KLK5, MDM2, TREM2

Collection: GeneRIF Biological Term Annotations
